Gene set: PMC6824562-pone.0224148.s008.xlsx-LNCaP UP-GeneNames
Species: Homo sapiens
Database: Enrichr library Rummagene signatures
Study: PMC6824562
Set type: gene sets mined from supplementary tables of open-access papers
Resource: https://rummagene.com/

Labelled up (221):
PRDX3, LETM1, OLA1, COXFA4, CBX1, ANXA11, YWHAG, ATAD3A, SLC25A1, G3BP2, TRIM28, NIPSNAP3A, CKB, AK3, APEH, RAB7A, GPI, SRI, PHB1, NHERF1, SEC13, HSD17B4, ECI1, HSPA8, PACSIN2,
TUBA4A, SETSIP, DPP3, MTDH, SND1, CPNE3, LMNB1, HK1, SLC25A22, PABPN1, DLAT, RRBP1, HDLBP, COPG1, SERPINB6, PEBP1, TIMM44, NES, PCNA, FKBP8, NDUFB6, ATP5F1C, TST, CNDP2, DDX39A,
HSPA9, TOMM70, CTNNA1, MDH2, ATAD3B, LRRC47, DIAPH1, PRPF40A, PCNP, NIPSNAP3B, NUMA1, PPA1, HSPB1, SORD, CTNNB1, MIA3, PHB2, SPAG9, ATP5F1B, RAB5C, FH, TBCA, UBE2M, SLC25A11, SUCLG1,
MLEC, FKBP4, IPO9, EEF2, PYCR3, BLVRB, CAT, ATAD3C, IDH3A, PPIF, FAM162A, NOP56, DLD, GET3, HSPD1, CSTB, AK4P3, CHMP4BP1, PSMD6, GRPEL1, TUBB, ECH1, ARHGDIA, CORO1B, SET,
LDHA, CTSD, AK1, AHCYL1, RAD23B, PFKL, YWHAE, UNC45A, NOLC1, RAB5B, CCAR2, ECHS1, SFXN1, AK4, TKFC, GFUS, GSS, DKC1, CHMP4B, GMPS, SCP2, PFKM, PRDX6, SEC31A, ACAT1,
PPIB, HSP90B1, BCLAF1, RPL22L1, KHSRP, GATD3, ACO2, CD9, NTPCR, HNRNPU, NDUFB4, FBL, ATP5PB, DBI, CAND1, KRT18, ATP5PD, TALDO1, UBE2I, HMGB2, SYNGR2, ATP5F1A, NUDC, SEC63, EIF4A2,
PARP1, KTN1, RNH1, HSPH1, PPAT, NAP1L4, EEA1, IDH2, AFG3L2, RPL36A, CKAP5, CS, HSPE1, DSTN, CBX3, SEC61A1, ANXA6, COPS4, STUB1, DCXR, PDHA1, GART, TUBB4B, CALR, HMGB1,
PRDX2, NSF, CNBP, ATP5MG, PSMD13, SSB, CKAP4, AKR1A1, BAG6, NIPSNAP2, SRP14, MAOA, PCK2, EEF1A2, ATP5PO, ATP5MGL, PMVK, DAZAP1, PAICS, PYCR1, HSD17B10, HNRNPD, HSP90B2P, GSTM3, PSPH,
SRM, RNPEP, ATP6V1A, AIFM1, TAF15, RALY, TRIM25, ETFB, COPZ1, SLC25A13, ETFA, SUCLG2, CCDC124, SEPTIN11, IDH1, MTCH2, PHGDH, MACROH2A1, UBQLN1, PARK7, ALDH18A1
